Organism: Homo sapiens
Source: DIANA-TarBase v9

Targets supported by HITS-CLIP (14):
- TPM4 (tropomyosin 4)
- VLDLR (very low density lipoprotein receptor)
- DTX3 (deltex E3 ubiquitin ligase 3)
- HTT (huntingtin)
- HEATR6 (HEAT repeat containing 6)
- ADIPOR2 (adiponectin receptor 2)
- TIA1 (TIA1 cytotoxic granule associated RNA binding protein)
- TAF4 (TATA-box binding protein associated factor 4)
- RAB6A (RAB6A, member RAS oncogene family)
- GOLM2 (golgi membrane protein 2)
- DNAJB14 (DnaJ heat shock protein family (Hsp40) member B14)
- KAT7 (lysine acetyltransferase 7)
- PSMA5 (proteasome 20S subunit alpha 5)
- BMI1 (BMI1 proto-oncogene, polycomb ring finger)

Targets supported by qCLASH (2):
IQSEC2, MCM10

microRNA: hsa-miR-12136
